# CENP-T/Histone H4, histone fold

Organism: Caenorhabditis elegans
Source: WormEnrichr library InterPro Domains 2019
Set type: genes whose proteins contain a domain or belong to a family

Genes (16):
his-1, his-10, his-14, his-18, his-26, his-28, his-31, his-37, his-38, his-46, his-5, his-50, his-56, his-60, his-64, his-67
